CRLF1 (Homo sapiens): relations recorded in curated interaction databases

CRLF1 interacts with ABHD14A (BioGRID) [PMID 33961781]; B3GNT3 (BioGRID) [PMID 33961781]; B4GALT4 (BioGRID) [PMID 33961781]; BMP4 (BioGRID) [PMID 33961781]; BRICD5 (BioGRID) [PMID 33961781]; BTNL2 (BioGRID) [PMID 33961781]; C1orf54 (BioGRID) [PMID 33961781]; CBLN4 (BioGRID) [PMID 33961781]; CILP2 (BioGRID) [PMID 33961781]; CLCF1 (IntAct/DIP/BioGRID/HPRD) [PMID 10966616, 16782820, 26858303]; CLEC2B (BioGRID) [PMID 33961781]; CNTFR (IntAct/HPRD) [PMID 10966616, 26858303]; COL6A2 (BioGRID) [PMID 33961781]; CTF1 (BioGRID) [PMID 33961781]; DNASE1L1 (BioGRID) [PMID 33961781]; EDEM2 (BioGRID) [PMID 33961781]; EGFL7 (BioGRID) [PMID 33961781]; ENO1 (BioGRID) [PMID 22658674]; EPHA7 (BioGRID) [PMID 33961781]; FBXO2 (BioGRID) [PMID 33961781]; FCN3 (BioGRID) [PMID 33961781]; FGFR4 (BioGRID) [PMID 33961781]; GAA (BioGRID) [PMID 33961781]; GANAB (BioGRID) [PMID 33961781]; GDF15 (BioGRID) [PMID 33961781].
CRLF1 interacts with GGH (BioGRID) [PMID 33961781]; GNB2 (BioGRID) [PMID 37689310]; HBD (BioGRID) [PMID 33961781]; HLA-F (BioGRID) [PMID 33961781]; HS3ST1 (BioGRID) [PMID 33961781]; HSPA5 (BioGRID) [PMID 33961781]; IGLL5 (BioGRID) [PMID 33961781]; IL17RA (BioGRID) [PMID 33961781]; IL27 (IntAct) [PMID 19933857]; ISLR (BioGRID) [PMID 33961781]; ITIH2 (BioGRID) [PMID 33961781]; KLK1 (BioGRID) [PMID 33961781]; LAMB1 (BioGRID) [PMID 33961781]; LCN6 (BioGRID) [PMID 33961781]; LGALS1 (BioGRID) [PMID 33961781]; LY86 (BioGRID) [PMID 33961781]; MANBA (BioGRID) [PMID 33961781]; METRN (BioGRID) [PMID 33961781]; MFAP4 (BioGRID) [PMID 33961781]; MOV10 (BioGRID) [PMID 22658674]; NAAA (BioGRID) [PMID 33961781]; NAGA (BioGRID) [PMID 33961781]; NGLY1 (BioGRID) [PMID 33961781]; NMU (BioGRID) [PMID 33961781]; NPNT (BioGRID) [PMID 33961781].
CRLF1 interacts with NPW (BioGRID) [PMID 33961781]; OIT3 (BioGRID) [PMID 33961781]; PCDH1 (BioGRID) [PMID 33961781]; PDGFRA (BioGRID) [PMID 33961781]; PRG2 (BioGRID) [PMID 33961781]; PRSS23 (BioGRID) [PMID 33961781]; PTCH1 (BioGRID) [PMID 33961781]; PTPRS (BioGRID) [PMID 33961781]; RLN1 (BioGRID) [PMID 33961781]; RTN4R (BioGRID) [PMID 33961781]; SCGB2A2 (IntAct/BioGRID) [PMID 28514442]; SDF2L1 (BioGRID) [PMID 33961781]; SFTPC (BioGRID) [PMID 33961781]; SHMT2 (BioGRID) [PMID 22658674]; SLURP1 (BioGRID) [PMID 33961781]; SORL1 (IntAct) [PMID 26858303]; SUMF1 (BioGRID) [PMID 33961781]; TBC1D9B (BioGRID) [PMID 33961781]; TGOLN2 (BioGRID) [PMID 35696571]; TMEM106A (BioGRID) [PMID 33961781]; TMEM25 (BioGRID) [PMID 33961781]; TOR1B (BioGRID) [PMID 33961781]; TOR3A (BioGRID) [PMID 33961781]; TXNDC11 (BioGRID) [PMID 33961781].